Organism: Homo sapiens
Source: miEAA, NPInter mature

microRNAs (78):
- hsa-miR-152-3p
- hsa-miR-3144-3p
- hsa-miR-15b-3p
- hsa-miR-548d-3p
- hsa-miR-196a-3p
- hsa-miR-513b-5p
- hsa-miR-4319
- hsa-miR-374b-3p
- hsa-miR-126-3p
- hsa-miR-548e-3p
- hsa-miR-552-3p
- hsa-miR-423-3p
- hsa-miR-582-3p
- hsa-miR-591
- hsa-miR-7-2-3p
- hsa-miR-1228-3p
- hsa-miR-570-3p
- hsa-miR-646
- hsa-miR-19b-1-5p
- hsa-miR-32-3p
- hsa-miR-874-3p
- hsa-miR-516b-3p
- hsa-miR-4274
- hsa-miR-495-3p
- hsa-miR-1304-5p
- hsa-miR-520f-3p
- hsa-miR-3143
- hsa-miR-7-1-3p
- hsa-miR-146b-3p
- hsa-miR-1303
- hsa-miR-18b-3p
- hsa-miR-4314
- hsa-miR-6838-5p
- hsa-miR-802
- hsa-miR-1272
- hsa-miR-497-3p
- hsa-miR-3163
- hsa-miR-590-3p
- hsa-miR-486-3p
- hsa-miR-6893-3p
- hsa-miR-513a-3p
- hsa-miR-424-3p
- hsa-miR-649
- hsa-miR-372-3p
- hsa-miR-18a-3p
- hsa-miR-195-3p
- hsa-miR-23b-3p
- hsa-miR-942-5p
- hsa-miR-16-1-3p
- hsa-miR-139-3p
- hsa-miR-146a-3p
- hsa-miR-1226-3p
- hsa-miR-19a-3p
- hsa-miR-29a-3p
- hsa-miR-433-3p
- hsa-miR-221-3p
- hsa-miR-548x-3p
- hsa-miR-218-2-3p
- hsa-miR-148a-3p
- hsa-miR-9-5p
- hsa-miR-493-3p
- hsa-miR-3065-3p
- hsa-miR-4282
- hsa-miR-15a-3p
- hsa-miR-185-3p
- hsa-miR-125a-3p
- hsa-miR-186-3p
- hsa-miR-125b-1-3p
- hsa-miR-410-3p
- hsa-miR-370-3p
- hsa-miR-503-5p
- hsa-miR-656-3p
- hsa-miR-302c-3p
- hsa-miR-518c-3p
- hsa-miR-764
- hsa-miR-216a-3p
- hsa-miR-1291
- hsa-miR-3126-3p

microRNA set: RAF1
